Compounds and their targets, Probes & Drugs
Organism: Homo sapiens

FUB-130: HRH3 (antagonist; biochemical pActivity 6.65)
JB 98064: HRH3 (antagonist; biochemical pActivity 7.3); SIGMAR1 (biochemical pActivity 6.59)
VUF14738: HRH3 (antagonist; biochemical pActivity 7.32)
JNJ-39220675: HRH3 (antagonist; biochemical pActivity 7.64; cellular pActivity 9.14; drug target)
UCL-2138: HRH3 (antagonist; biochemical pActivity 7.6; cellular pActivity 7.96)
VUF 4904: HRH3 (antagonist; biochemical pActivity 7.9; cellular pActivity 7.95); HRH4 (cellular pActivity 7.4)
ST-1505: HRH3 (antagonist; biochemical pActivity 8.25); S1PR1 (agonist)
ST-1478: HRH3 (antagonist; biochemical pActivity 8.28); S1PR1 (agonist)
BAVISANT: HRH3 (antagonist; biochemical pActivity 8.28; drug target)
[125I]iodophenpropit: HRH3 (antagonist; biochemical pActivity 8.45); HRH4 (antagonist; biochemical pActivity 7.7)
PF-03654746: HRH3 (antagonist; biochemical pActivity 8.64)
PF-03654746: HRH3 (antagonist; biochemical pActivity 8.64; cellular pActivity 8.77; drug target)
FUB 349: HRH3 (antagonist; biochemical pActivity 8.7; cellular pActivity 8.68)
PF-03654764: HRH3 (antagonist; biochemical pActivity 8.84; cellular pActivity 8.95; drug target)
VUF26063: HRH3 (antagonist; biochemical pActivity 9.3)
GSK334429: HRH3 (antagonist; biochemical pActivity 9.69; cellular pActivity 9.9)
ABT-288: HRH3 (antagonist; drug target)
CIPRALISANT: HRH3 (binding agent, agonist; biochemical pActivity 8.6; cellular pActivity 8.4; drug target)
Triazolo-benzodiazepine derivative 1: HRH3 (biochemical pActivity 10.3)
ROXATIDINE ACETATE: HRH3 (biochemical pActivity 4.66); HRH2 (antagonist; biochemical pActivity 6.6)
JNJ-10191584: HRH3 (biochemical pActivity 4.78; cellular pActivity 5.45); ALOX15 (biochemical pActivity 4.6); HRH4 (antagonist; biochemical pActivity 7.1; cellular pActivity 7.4)
Aerophobin-1: HRH3 (biochemical pActivity 5.05)
(1H-indol-2-yl)(piperazin-1-yl)methanone: HRH3 (biochemical pActivity 5.05); HRH4 (biochemical pActivity 7.86; cellular pActivity 7.42)
PD093314: HRH3 (biochemical pActivity 5.05); SLC6A4 (biochemical pActivity 8.77)
PD241594: HRH3 (biochemical pActivity 5.06); HRH4 (cellular pActivity 7.68)
JPC0323: HRH3 (biochemical pActivity 5.28)
IMPROGAN: HRH3 (biochemical pActivity 5.3); HRH4 (agonist; biochemical pActivity 5.2)
PD218750: HRH3 (biochemical pActivity 5.5)
PD242068: HRH3 (biochemical pActivity 5.55); BCHE (biochemical pActivity 4.58); DRD3 (cellular pActivity 9.15)
PD093064: HRH3 (biochemical pActivity 5.55); SLC6A4 (biochemical pActivity 7.72)
PD093062: HRH3 (biochemical pActivity 5.58); SLC6A4 (biochemical pActivity 8.06)
PD093056: HRH3 (biochemical pActivity 5.84); SLC6A4 (biochemical pActivity 7.48)
S 38093: HRH3 (biochemical pActivity 5.9); HRH1 (biochemical pActivity 8.44)
PD217258: HRH3 (biochemical pActivity 6.0)
GPR4 antagonist 1: HRH3 (biochemical pActivity 6.03; cellular pActivity 6.03); KCNH2 (cellular pActivity 6.0); GPR4 (biochemical pActivity 7.26; cellular pActivity 6.95)
PD241336: HRH3 (biochemical pActivity 6.08); HRH4 (cellular pActivity 7.63)
PD177919: HRH3 (biochemical pActivity 6.13)
GT-2203: HRH3 (biochemical pActivity 6.14; cellular pActivity 7.2); HRH2 (biochemical pActivity 5.6)
PD217311: HRH3 (biochemical pActivity 6.17)
PD241555: HRH3 (biochemical pActivity 6.19); HRH2 (biochemical pActivity 5.45); HRH4 (biochemical pActivity 7.43; cellular pActivity 7.06)
